Gene list: regulation of engulfment of apoptotic cell (GO:1901074)
Species: Caenorhabditis elegans
Database: WormEnrichr library GO Biological Process AutoRIF
Set type: genes linked to the term through PubMed papers that mention both

Genes (30):
abi-1, abl-1, ced-1, ced-10, ced-12, ced-2, ced-3, ced-5, ced-6, ced-7, ced-8, ced-9, crn-6, crn-7, dyn-1, egl-1, ina-1, lbp-8, lst-4, max-2, ndk-1, nrf-5, pgrn-1, rab-5, srgp-1,
tbc-2, uig-1, unc-38, vps-34, wee-1.3
